secretory granule lumen
Homo sapiens, miEAA, miRPathDB GO Cellular component mature

microRNAs (14):
hsa-miR-29b-3p, hsa-miR-1296-5p, hsa-miR-29a-3p, hsa-miR-324-3p, hsa-miR-133a-3p, hsa-miR-941, hsa-miR-6831-3p, hsa-miR-615-3p, hsa-miR-484, hsa-miR-222-3p, hsa-miR-361-5p, hsa-miR-30a-5p, hsa-miR-451a, hsa-miR-1-3p
